# negative regulation of epidermal growth factor-activated receptor activity

Organism: Mus musculus
Source: Gene Ontology annotations
Aspect: biological process
Evidence codes: IBA biological aspect of ancestor; IMP mutant phenotype; ISO sequence orthology; ISS sequence or structural similarity

Any process that stops, prevents, or reduces the frequency, rate or extent of EGF-activated receptor activity.

Genes annotated directly (5):
- Chmp6 (charged multivesicular body protein 6): involved in, ISO
- Errfi1 (ERBB receptor feedback inhibitor 1): involved in, IMP PMID:16648858; ISS; IBA; ISO
- Gprc5a (G protein-coupled receptor, family C, group 5, member A): involved in, IMP PMID:25744720
- Tsg101 (tumor susceptibility gene 101): involved in, ISO
- Vps25 (vacuolar protein sorting 25): involved in, ISO

Genes annotated directly: involved in, ISS; ISO (4):
- Socs4 (suppressor of cytokine signaling 4)
- Zgpat (zinc finger, CCCH-type with G patch domain)
- Zfyve28 (zinc finger, FYVE domain containing 28)
- Socs5 (suppressor of cytokine signaling 5)

Identifier: GO:0007175
Synonyms: down regulation of epidermal growth factor receptor activity; down-regulation of epidermal growth factor receptor activity; downregulation of epidermal growth factor receptor activity; EGF receptor downregulation; negative regulation of EGF receptor activity; negative regulation of EGFR activity
Parent terms: is a negative regulation of epidermal growth factor receptor signaling pathway; is a negative regulation of protein tyrosine kinase activity; is a negative regulation of signaling receptor activity
